Set: BMH2
Organism: Saccharomyces cerevisiae
Source: YeastEnrichr library PPI Hubs BioGRID 2018
Set type: interaction partners of the named gene

Genes (139):
- MKS1 (Mks1p)
- ECM21 (Ecm21p)
- OTU1 (ubiquitin-specific protease OTU1)
- FAS2 (trifunctional fatty acid synthase subunit FAS2)
- LDB19 (Ldb19p)
- ATG1 (serine/threonine protein kinase ATG1)
- PIK1 (1-phosphatidylinositol 4-kinase)
- MMS22 (Mms22p)
- UBP3 (mRNA-binding ubiquitin-specific protease UBP3)
- REG1 (protein phosphatase regulator REG1)
- CNA1 (calcineurin catalytic subunit A)
- RPS0A (40S ribosomal protein uS2 RPS0A)
- PKP2 (protein kinase PKP2)
- FPK1 (serine/threonine protein kinase FPK1)
- LCB2 (serine C-palmitoyltransferase LCB2)
- GIC2 (Gic2p)
- RPN1 (proteasome regulatory particle base subunit RPN1)
- BRE5 (Bre5p)
- RPN10 (proteasome regulatory particle base subunit RPN10)
- SAM50 (SAM complex subunit SAM50)
- TAF5 (chromatin modification protein)
- TAF12 (Taf12p)
- ECM13 (Ecm13p)
- EXO1 (Rad2 family nuclease EXO1)
- GCN5 (histone acetyltransferase GCN5)
- RPB3 (DNA-directed RNA polymerase II core subunit RPB3)
- REG2 (protein phosphatase regulator REG2)
- MBF1 (multiprotein-bridging factor 1)
- UBP10 (ubiquitin-specific protease UBP10)
- FAS1 (tetrafunctional fatty acid synthase subunit FAS1)
- HHT1 (histone H3)
- GLC7 (type 1 serine/threonine-protein phosphatase catalytic subunit GLC7)
- YPT7 (Rab family GTPase YPT7)
- SPB4 (ATP-dependent RNA helicase SPB4)
- YCK2 (serine/threonine protein kinase YCK2)
- HSP82 (Hsp90 family chaperone HSP82)
- HOG1 (mitogen-activated protein kinase HOG1)
- CDC31 (centrin)
- PRK1 (serine/threonine protein kinase PRK1)
- NOP56 (snoRNP complex protein NOP56)
- TGL5 (triacylglycerol lipase)
- NHA1 (Nha1p)
- RIM8 (Rim8p)
- CMK1 (calmodulin-dependent protein kinase CMK1)
- ALY2 (Aly2p)
- RSP5 (NEDD4 family E3 ubiquitin-protein ligase)
- PSK1 (serine/threonine protein kinase PSK1)
- ACM1 (Acm1p)
- HEM15 (ferrochelatase HEM15)
- ARK1 (serine/threonine protein kinase ARK1)
- YAK1 (serine/threonine protein kinase YAK1)
- ADA2 (chromatin-binding transcription regulator ADA2)
- RFX1 (Rfx1p)
- SPS1 (putative serine/threonine protein kinase SPS1)
- PAL1 (Pal1p)
- TEF1 (translation elongation factor EF-1 alpha)
- ULP2 (SUMO protease ULP2)
- FAP7 (nucleoside-triphosphatase)
- GIS4 (Gis4p)
- YAP1801 (Yap1801p)
- SKP1 (SCF ubiquitin ligase subunit SKP1)
- BUL2 (ubiquitin-ubiquitin ligase BUL2)
- YLR177W (uncharacterized protein)
- GRR1 (SCF ubiquitin ligase complex subunit GRR1)
- RAD53 (serine/threonine/tyrosine protein kinase RAD53)
- MIG1 (transcription factor MIG1)
- SLX4 (Slx4p)
- TEF4 (translation elongation factor EF1B gamma)
- TOM1 (E3 ubiquitin-protein ligase TOM1)
- LRE1 (Lre1p)
- ROD1 (Rod1p)
- CLN2 (cyclin CLN2)
- PPT1 (protein serine/threonine phosphatase)
- SNF1 (AMP-activated serine/threonine-protein kinase catalytic subunit SNF1)
- YCK1 (serine/threonine protein kinase YCK1)
- FIN1 (Fin1p)
- SSA2 (Hsp70 family chaperone SSA2)
- HEK2 (Hek2p)
- ASK10 (Ask10p)
- MYO2 (myosin 2)
- SFP1 (zinc-coordinating transcription factor SFP1)
- HHT2 (histone H3)
- BOP3 (Bop3p)
- CDH1 (Cdh1p)
- HRR25 (serine/threonine protein kinase HRR25)
- UBP11 (ubiquitin-specific protease UBP11)
- BUD3 (Bud3p)
- UBC
- PKH1 (serine/threonine protein kinase PKH1)
- STE20 (mitogen-activated protein kinase kinase kinase kinase STE20)
- NAB2 (mRNA-binding protein NAB2)
- RPD3 (histone deacetylase RPD3)
- BMH1 (14-3-3 family protein BMH1)
- SAS2 (histone acetyltransferase)
- MCM2 (MCM DNA helicase complex subunit MCM2)
- YNR014W (uncharacterized protein)
- KCS1 (inositol polyphosphate kinase KCS1)
- MSB3 (Rab GTPase-activating protein MSB3)
- APL1 (Apl1p)
- FRQ1 (frequenin)
- ROG3 (Rog3p)
- CSR2 (Csr2p)
- BFR1 (Bfr1p)
- SSB2 (Hsp70 family ATPase SSB2)
- EIS1 (Eis1p)
- GIS2 (mRNA-binding translational activator GIS2)
- NTH1 (alpha,alpha-trehalase NTH1)
- NGR1 (Ngr1p)
- RTG2 (Rtg2p)
- SOL1 (Sol1p)
- ALY1 (Aly1p)
- SSB1 (Hsp70 family ATPase SSB1)
- PRE1 (proteasome core particle subunit beta 4)
- ORC2 (origin recognition complex subunit 2)
- SPT21 (Spt21p)
- RPL3 (60S ribosomal protein uL3 RPL3)
- YLR345W (bifunctional fructose-2,6-bisphosphate 2-phosphatase/6-phosphofructo-2-kinase)
- BUL1 (ubiquitin-ubiquitin ligase BUL1)
- CSE4 (centromeric DNA-binding histone H3-like protein CSE4)
- KKQ8 (putative serine/threonine protein kinase KKQ8)
- SBP1 (Sbp1p)
- CKS1 (cyclin-dependent protein kinase regulatory subunit CKS1)
- RPN11 (proteasome regulatory particle lid subunit RPN11)
- ATG11 (autophagy protein ATG11)
- RPT5 (proteasome regulatory particle base subunit RPT5)
- COQ3 (hexaprenyldihydroxybenzoate methyltransferase)
- GAL83 (Gal83p)
- GDE1 (glycerophosphocholine phosphodiesterase)
- YTA6 (putative AAA family ATPase YTA6)
- NTH2 (alpha,alpha-trehalase NTH2)
- DHH1 (DExD/H-box ATP-dependent RNA helicase DHH1)
- ESA1 (NuA4 histone acetyltransferase complex catalytic subunit ESA1)
- TIF1 (translation initiation factor eIF4A)
- SSA1 (Hsp70 family ATPase SSA1)
- GCR2 (Gcr2p)
- RPL4A (60S ribosomal protein uL4 RPL4A)
- ORC1 (origin recognition complex subunit 1)
- BSP1 (Bsp1p)
- BMH2 (14-3-3 family protein BMH2)
